Organism: Rattus norvegicus
Source: Gene Ontology annotations
Aspect: cellular component
Evidence codes: IBA biological aspect of ancestor; IEA electronic annotation; ISO sequence orthology

Genes annotated directly (3):
- Telo2 (telomere maintenance 2): part of, IEA; ISO
- Tti1 (TELO2 interacting protein 1): part of, IEA; ISO
- Tti2 (TELO2 interacting protein 2): part of, IEA; IBA; ISO

GO term: TTT Hsp90 cochaperone complex
A Hsp90 cochaperone complex acting as an adapter between Hps90 and its substrates, members of the PIKK kinase family.
Identifier: GO:0110078
Synonyms: Tel2-Tti1-Tti2; TELO2-TTI1-TTI2; Triple T complex; TTT complex
Parent terms: is a protein-containing complex
